# Taf9b (TATA-box binding protein associated factor 9B)

Organism: Mus musculus
Source: TransmiR v3, ChIP-seq

Level 1: binding at a predicted promoter (1):
- mmu-mir-6236
